Plasmodium falciparum malaria
Xenopus laevis, Alliance of Genome Resources disease annotations

A malaria described as a severe form of the disease caused by a parasite Plasmodium falciparum, which is marked by irrregular recurrence of paroxysms and prolonged or continuous fever.

Identifier: DOID:14067
Synonyms: falciparum malaria; malaria fever, subtertian; malignant tertian fever
Parent terms: is a malaria
Evidence codes: IEA electronic annotation

Associated genes (15):
- abo.2.L (ABO, alpha 1-3-N-acetylgalactosaminyltransferase and alpha 1-3-galactosyltransferase gene 2 L homeolog): implicated via orthology, IEA based on ABO (Hsa)
- abo.3.L (ABO, alpha 1-3-N-acetylgalactosaminyltransferase and alpha 1-3-galactosyltransferase gene 3 L homeolog): implicated via orthology, IEA based on ABO (Hsa)
- abo.4.L (ABO, alpha 1-3-N-acetylgalactosaminyltransferase and alpha 1-3-galactosyltransferase gene 4 L homeolog): implicated via orthology, IEA based on ABO (Hsa)
- abop.L: implicated via orthology, IEA based on ABO (Hsa)
- adamts13.L (ADAM metallopeptidase with thrombospondin type 1 motif 13 L homeolog): marker via orthology, IEA based on ADAMTS13 (Hsa)
- cast.L (calpastatin L homeolog): marker via orthology, IEA based on CAST (Hsa)
- cast.S (calpastatin S homeolog): marker via orthology, IEA based on CAST (Hsa)
- g6pd.L (glucose-6-phosphate dehydrogenase L homeolog): implicated via orthology, IEA based on G6PD (Hsa)
- g6pd.S (glucose-6-phosphate dehydrogenase S homeolog): implicated via orthology, IEA based on G6PD (Hsa)
- gstp1.L (glutathione S-transferase pi 1 L homeolog): implicated via orthology, IEA based on GSTP1 (Hsa)
- il10.L (interleukin 10 L homeolog): marker via orthology, IEA based on IL10 (Hsa)
- il10.S (interleukin 10 S homeolog): marker via orthology, IEA based on IL10 (Hsa)
- mbl2.L (mannose binding lectin 2 L homeolog): implicated via orthology, IEA based on MBL2 (Hsa)
- tnf.L (tumor necrosis factor L homeolog): marker via orthology, IEA based on TNF (Hsa)
- tnf.S (tumor necrosis factor S homeolog): marker via orthology, IEA based on TNF (Hsa)
